Organism: Homo sapiens
Source: Harmonizome dataset OMIM Gene-Disease Associations
Set type: phenotype
Association: gene-phenotype associations by literature evidence for phenotype-causing gene mutations
Measurement: association by literature curation

Genes (15):
FOXRED1, NDUFA1, NDUFA11, NDUFAF1, NDUFAF2, NDUFAF3, NDUFAF4, NDUFB3, NDUFS1, NDUFS2, NDUFS3, NDUFS4, NDUFV1, NDUFV2, NUBPL

Set: mitochondrial complex i deficiency
Link: http://www.omim.org/entry/252010
